Phenotype: Vascular neoplasm
Species: Homo sapiens
Database: Human Phenotype Ontology gene annotations
Description: A benign or malignant neoplasm (tumor) originating in the vascular system.
Identifier: HP:0100742
Synonyms: Blood vessel tumor; Blood vessel tumour
Parent terms: is a Abnormality of the vasculature; is a Neoplasm by anatomical site
Child terms with annotated genes: Hemangioma (157); Lymphatic vessel neoplasm (3)

Genes with this phenotype in their diseases (1):
- NDP (norrin cystine knot growth factor NDP): Norrie disease (ORPHA:649, very frequent)

Further genes annotated to more specific terms (160):
DISP1, PTBP1, ANTXR1, MYF6, MAX, SHOC2, FBXO28, WHCR, SPEN, SDHB, CCDC22, ATP6V1B2, SLC26A2, MDH2, DPM1, GAS1, PTH1R, KIF1B, EXTL3, PPP2R5C, SUFU, CCND1, TRPM3, KLHL20, MPL,
GNA11, PTCH1, FGFR1, SLC25A11, MGAT2, NOTCH1, LZTR1, NRAS, LETM1, ASXL1, FBXO22, CRIPTO, PIK3CA, TBC1D24, PUF60, WASHC5, NF2, CILK1, DLL1, GLI3, BIN1, WNT5A, DVL3, MAP2K1, GFI1,
CYP26C1, FOXH1, IDH2, PPP1CB, SHH, SPOUT1, EIF2AK4, KRIT1, ZIC2, PDCD10, SETBP1, SIX3, HOXD13, ELANE, DIS3L2, SDHD, FH, CPLX1, ARID1B, TET2, TFAP2A, MAP3K3, MTMR14, CREBBP, EP300,
STAC3, PTEN, SMARCB1, HRAS, TSC1, NSD2, FZD2, TSC2, SRP19, SMAD4, IFNG, SDHAF2, CTBP1, POR, SEC23A, TGIF1, PIGG, TBX2, GNA14, ACVRL1, SDHC, APC2, SRD5A3, GNPTAB, KRAS,
H4C5, CCM2, IDH1, MTOR, GNAQ, HS2ST1, RBM8A, NELFA, FLT4, AKT1, SEC23B, DPYSL5, LGI1, CRELD1, FGF8, TEK, CD96, ATP2B1, TMEM127, DVL1, AGGF1, CTSA, GPC6, GDF2, BMPR1A,
RNU4-2, RYR1, KDM6B, CDON, NODAL, VHL, SDHA, DNM2, COQ6, CALR, TCIRG1, MED16, VPS35L, JAK2, RECQL4, MAP2K2, FGFRL1, NSD1, DHCR7, CAPNS1, NF1, RASA1, CLPB, BRAF, GLI2,
RRAS2, MSL3, ENG, FGFR2, KDR, ARL6IP6, RET, ESCO2, THSD1, DLST
